microRNA set: GO0042346 positive regulation of nf kappab import into nucleus
Species: Mus musculus
Database: miEAA, miRWalk GO mature

microRNAs (11):
mmu-let-7e-5p, mmu-miR-298-5p, mmu-mir-483, mmu-miR-125b-5p, mmu-miR-351-5p, mmu-miR-425-5p, mmu-let-7e, mmu-miR-122-5p, mmu-miR-124-3p, mmu-miR-101a-3p, mmu-miR-199a-3p
